# follicle-stimulating hormone signaling pathway

Organism: Canis lupus familiaris
Source: Gene Ontology annotations
Aspect: biological process
Evidence codes: IBA biological aspect of ancestor; IEA electronic annotation

A G protein-coupled receptor signaling pathway initiated by follicle-stimulating hormone binding to its receptor on the surface of a target cell, and ending with the regulation of a downstream cellular process.

Genes annotated directly (2):
- FSHB (follicle stimulating hormone subunit beta): involved in, IBA; IEA
- FSHR (follicle stimulating hormone receptor): involved in, IEA

Identifier: GO:0042699
Synonyms: follicle stimulating hormone signaling pathway; follicle stimulating hormone signalling pathway; follicle-stimulating hormone signalling pathway
Parent terms: is a G protein-coupled receptor signaling pathway; is a ovulation cycle process; part of ovarian follicle development
